GO term: regulation of cell communication
Species: Drosophila melanogaster
Database: Gene Ontology annotations
Description: Any process that modulates the frequency, rate or extent of cell communication. Cell communication is the process that mediates interactions between a cell and its surroundings. Encompasses interactions such as signaling or attachment between one cell and another cell, between a cell and an extracellular matrix, or between a cell and any other aspect of its environment.
Identifier: GO:0010646
Parent terms: is a regulation of cellular process
Regulates: regulates cell communication
Child terms with annotated genes: regulation of signal transduction (910); positive regulation of cell communication (500); negative regulation of cell communication (468); regulation of hormone secretion (20); regulation of transmission of nerve impulse (6); regulation of Wnt protein secretion (8); regulation of trans-synaptic signaling (162)
Aspect: biological process
Further genes annotated only to more specific terms: 1053
Evidence codes: IEA electronic annotation

Genes annotated directly: involved in, IEA (7):
- CG15286 (uncharacterized protein)
- CG31642 (uncharacterized protein)
- CG31835 (uncharacterized protein)
- CG3526 (uncharacterized protein)
- CG42585 (uncharacterized protein)
- Kcmf1 (Potassium channel modulatory factor 1)
- rdgA (retinal degeneration A)
